# amino acid catabolic process

Organism: Danio rerio
Source: ZFIN single-gene phenotypes, by affected structure or process
Aspect: biological process

The chemical reactions and pathways resulting in the breakdown of amino acids, organic acids containing one or more amino substituents.

Genes whose perturbation gives this phenotype (1):
- pparab (peroxisome proliferator-activated receptor alpha b): (decreased occurrence) pparab<ecn4/ecn4> ZDB-PUB-200728-21

Identifier: GO:0009063
Synonyms: amino acid breakdown; amino acid catabolism; amino acid degradation; cellular amino acid catabolic process
Parent terms: is a amino acid metabolic process; is a catabolic process
